Curated Gene Ontology annotations of one organism
Evidence codes: ISS sequence or structural similarity

mitochondrial inner membrane (cellular component, GO:0005743)
- MT-CYB (Cytochrome b): located in, ISS

Organism: Cistugo lesueuri
